# nutrient uptake: decreased (L-leucine)

Organism: Saccharomyces cerevisiae S288C
Source: Saccharomyces Genome Database phenotype annotations

Genes whose perturbation gives this phenotype (1):
- STP1 (Stp1p): unspecified, classical genetics PMID:1803818

Parent terms: is a nutrient uptake: decreased
